# positive regulation of nematode male tail tip morphogenesis

Organism: Caenorhabditis elegans
Source: Gene Ontology annotations
Aspect: biological process
Evidence codes: IMP mutant phenotype

Any process that activates or increases the frequency, rate or extent of nematode male tail tip morphogenesis.

Genes annotated directly (34):
- abcx-1 (ABC transporter family G domain-containing protein): involved in, IMP PMID:21408209
- arl-1 (ADP-ribosylation factor-like protein 1): involved in, IMP PMID:21408209
- blmp-1 (B lymphocyte-induced maturation protein 1 homolog): involved in, IMP PMID:21408209
- bub-1 (Mitotic checkpoint serine/threonine-protein kinase bub-1): involved in, IMP PMID:21408209
- cdc-42 (Cell division control protein 42 homolog): involved in, IMP PMID:21408209
- cdt-1 (CDT1 Geminin-binding domain-containing protein): involved in, IMP PMID:21408209
- daf-4 (Cell surface receptor daf-4;Serine/threonine-protein kinase receptor;receptor protein serine/threonine kinase): involved in, IMP PMID:21408209
- dmd-3 (Doublesex- and mab-3-related transcription factor dmd-3): involved in, IMP PMID:21408209
- egl-18 (Putative transcription factor egl-18): involved in, IMP PMID:21408209
- inx-12 (Innexin-12): involved in, IMP PMID:21408209
- inx-13 (Innexin): involved in, IMP PMID:21408209
- lit-1 (Serine/threonine kinase NLK): involved in, IMP PMID:21408209
- mab-3 (Protein male abnormal 3): involved in, IMP PMID:21408209
- mix-1 (Mitotic chromosome and X-chromosome-associated protein mix-1): involved in, IMP PMID:21408209
- nfya-1 (Nuclear transcription factor Y subunit nfya-1): involved in, IMP PMID:17574230
- nhr-25 (Nuclear hormone receptor family member nhr-25): involved in, IMP PMID:21408209
- nmy-2 (Myosin-11): involved in, IMP PMID:21408209
- nob-1 (Homeobox protein nob-1): involved in, IMP PMID:21408209
- npp-3 (Nuclear Pore complex Protein): involved in, IMP PMID:21408209
- php-3 (Homeobox protein php-3): involved in, IMP PMID:21408209
- plk-1 (Serine/threonine-protein kinase plk-1): involved in, IMP PMID:21408209
- ptl-1 (Microtubule-associated protein): involved in, IMP PMID:21408209
- ran-3 (Regulator of chromosome condensation): involved in, IMP PMID:21408209
- rcan-1 (Calcipressin-like protein): involved in, IMP PMID:21408209
- rme-8 (J domain-containing protein): involved in, IMP PMID:21408209
- rpa-1 (putative replication factor A 73 kDa subunit): involved in, IMP PMID:21408209
- sma-2 (Dwarfin sma-2;MH2 domain-containing protein): involved in, IMP PMID:21408209
- sma-3 (Dwarfin sma-3): involved in, IMP PMID:21408209
- smc-4 (Structural maintenance of chromosomes protein 4): involved in, IMP PMID:21408209
- smo-1 (Small ubiquitin-related modifier): involved in, IMP PMID:21408209
- spg-7 (AFG3-like protein spg-7): involved in, IMP PMID:21408209
- ubc-12 (NEDD8-conjugating enzyme ubc-12): involved in, IMP PMID:21408209
- vav-1 (Protein vav;Protein vav-1): involved in, IMP PMID:21408209
- wht-5 (ABC transporter domain-containing protein): involved in, IMP PMID:21408209

Identifier: GO:0110039
Parent terms: is a positive regulation of developmental process; is a positive regulation of multicellular organismal process; is a regulation of nematode male tail tip morphogenesis
Regulates: positively regulates nematode male tail tip morphogenesis
